# neurotransmitter receptor transport, endosome to plasma membrane

Organism: Xenopus laevis
Source: Gene Ontology annotations
Aspect: biological process
Evidence codes: IEA electronic annotation

The directed movement of neurotransmitter receptor from the endosome to the plasma membrane in transport vesicles.

Genes annotated directly (2):
- vps35.L (VPS35 retromer complex component L homeolog): acts upstream of or within, IEA
- vps35.S (VPS35 retromer complex component S homeolog): acts upstream of or within, IEA

Identifier: GO:0099639
Parent terms: is a neurotransmitter receptor transport to plasma membrane; is a endosome to plasma membrane protein transport
